Organism: Mus musculus
Source: Enrichr library Allen Brain Atlas
Set type: genes expressed above or below the brain average in a brain structure
Resource: http://www.brain-map.org/

Up-regulated or higher (301):
Abca4, Abcb11, Abcc2, Abhd11, Abtb2, Acot8, Acsl1, Adam19, Adamts16, Adm, Agpat3, Aif1, Alg2, Alx1, Angptl1, Ano2, Aqr, Armc10, Asb2, Atp11a, Atp1b4, Atpsckmt, Aurkb, Avl9, Awat1,
Bach2, Baz2b, Bmpr1b, Bpifa3, Bpnt2, Btbd1, C10ORF2, C3ORF52, C5ORF45, Calcb, Casp8ap2, Cass4, Cast, Catsperb, Ccdc34, Ccdc61, Cckar, CCL3L3, Ccr6, Cct8, Cd300lg, Cd5, Cdc42ep5, Cdkn2b, Cenpk,
Cenpp, Cimap1a, Clybl, Cndp1, Cnga4, Cnih3, Cnot6, Cop1, Cpa5, Cradd, Creb3l1, Crh, Cst11, Ctsw, Dcn, Dcst1, Dctd, Dmwd, Dnajb7, Dnajc3, Dpysl4, Dram2, Edem1, Efhd1, Eif3f,
Eif4enif1, Elf4, Elmod3, Endog, Entrep1, Etaa1, Etv3, Exog, Fam124b, Fam170a, Fam170b, Fgf13, Fgf15, Fktn, Foxi1, Frrs1, Frs3, G6pdx, Gabra6, Gabrg1, Gabrp, Galnt12, Gba1, Gbe1, Gbx2,
Gcnt3, Gdf15, Gemin5, Gfi1b, Gfra3, Gjd2, Gnat1, Gp2, Gpr45, Gpr82, Gpsm3, Grin3b, Gtf2b, Gsr, H1f8, H3c8, Hars2, Hlx, Hmgcs2, Hoxb13, Hoxd4, Hspa13, Ift54, Iho1, Il12rb1,
Il20ra, Insig1, Itga11, Itga3, Jkamp, Kank1, Kank3, Kcng1, Kcnj12, Kcp, Klhl15, Kremen2, Krt32, Krtap15-1, Krtcap2, Lcmt2, Ldlr, Lgr5, Lgsn, Lhx5, Lmo2, Loxl3, Lrrc10b, Lrrc8a, Lrriq4,
Lsm14b, Ly75, Mast4, Mc3r, Mcm3, Mdc1, Mdk, Med8, Mki67, Mlxipl, Mpzl2, Mr1, Mrpl46, Msh6, Mtap, Mtf2, Myh7, Myl12b, Myom3, Myot, Ncoa4, Ndufaf1, Ndufaf2, Nfam1, Nfatc2ip,
Nfe2l2, Nfkbie, Nipal4, Nlrp2, Noc3l, Nod2, Myc, Nox1, Npc1l1, Nrcam, Nsmce1, Ocm, Or2t6, Or6s1, Osgin1, Ovca2, Palb2, Pard6g, Parvb, Pask, Patl2, Pcbp3, Pcsk4, Pcyt1a, Pdcl,
Pde4b, Pigw, Pla2g10, Pla2g4a, Pla2g6, Plk3, Plxna3, Pnma5, Pnpla7, Pou2f1, Pou4f1, Pou4f3, Ppp1r3a, Ppp2r1b, Prss38, Ptpmt1, Ptpn18, Ptprcap, Ptprt, Rad9b, Rasgrp3, Rbm3, Rem1, Rgs19, Rims4,
Rph3al, Rpia, Rtkn, Rtkn2, Rttn, Runx1, Ryr3, Sack1e, Sack1h, Saxo1, Sdr16c5, Selenov, Sema3c, Setbp1, Sfn, Sfrp1, Sfrp4, Sgk2, Shq1, Sinhcaf, Slc16a10, Slc22a13, Slc22a3, Slc25a25, Slc25a31,
Slc26a5, Slc35b2, Slc38a9, SLCO6A1, Smtnl2, Sncg, Snx22, Snx8, Spmap2, Sprr1a, Srd5a3, St8sia4, Stac, Stc1, Taf13, Taf1d, Tcfl5, Tent5d, Tex28, Thumpd2, Tle6, Tmem114, Tmem160, Tmf1, Tmod3,
Tns2, Top2a, Tph2, Traf5, Trappc1, Trip13, Trpv1, Tshb, Tshz2, Tssc4, Ttc27, Ttll9, Ubqlnl, Upk1b, Utp6, Vrtn, Wee2, Wnt2b, Wnt8b, Xcl1, Zc3h6, Zfp341, Zfp503, Zfp786, ZNF408,
Znrd2

Down-regulated or lower (300):
Acot2, Acot9, Adrb1, Aebp2, Agbl5, Agpat1, Agrp, Ahsa1, Amz2, Ankrd26, Ankrd27, Ankrd7, Arhgap9, Arhgdib, Armcx1, Armcx6, Asgr2, Asrgl1, Atad3a, Atat1, Atf7ip, B2m, Bbs9, Bcap29, Bcl2l14,
Bcl7a, Blk, Bri3bp, Brox, C11ORF54, C14ORF79, C19ORF70, C21ORF2, C2ORF80, C9ORF78, Ca5a, Card6, Carf, Cars1, Ccdc60, Ccdc73, Ccdc9, Ccdc91, Ccnl2, Cdc23, Cdk5r2, Celf2, Cenpe, CES3, Chl1,
Chrdl1, Chst1, Chtf8, Cirbp, Cntrob, Copb1, Cpox, Cpt1b, Creb3l2, Cspg4, Ctdspl2, Ctps2, Ctsa, Ctu1, Cwc27, Dcaf1, Dcaf12, Dchs1, Dctn5, Def8, Derl1, Dhx8, Dnaaf4, Dnai4, Dnajb8,
Doc2b, Dock6, Dph3, Ednrb, Ehhadh, Eif2b5, Eif3m, Elk4, Ell, Emilin1, Enpp1, Epha10, Epha5, Ereg, Exoc3, Ext2, Eya3, FAHD2B, Fam133b, Fam161b, Fam167a, Fam20a, Fam81a, Farp2, Fbxl12,
Fbxl20, Fbxo21, Fbxo4, Fcho1, Fkbp11, Fkbp4, Flcn, Flot1, Fmo2, Fzd7, Gapvd1, Gata1, Gatd1, Gdap1l1, Gde1, Gfra2, Gga1, Gimap6, Glyctk, Gnai2, Gpr39, Grik2, Grk4, Gsk3b, Gtf2a1l,
Gtpbp6, Gxylt1, Hdhd5, Hnrnpu, Hsd17b12, Hspe1, Hvcn1, Iffo2, Igfbp4, Itga4, Kcnk16, Kcnk4, Kctd13, KIAA1324, Klhdc4, Large2, Lbh, Lcn8, Ldb2, Lin28a, Lrrc2, Lysmd4, Lztfl1, Macroh2a1, Maff,
Mark3, Matr3, Mccc2, Mdh2, Megf6, Mettl25b, Mfap3, Mif4gd, Miip, Mkrn2, Mllt1, Mmp12, Mmp28, Mnt, Mrc1, Mri1, Mrpl14, Mrpl16, Mrps16, Myom1, Naa35, Narf, Ndufa5, Niban2, Nono,
Nop14, Nox4, Npepps, Nudt3, Nup107, Nusap1, Oaf, Ooep, Osbp2, Osbpl2, P3h3, Pabir1, Pank3, Pcbp4, Pcdh1, Pcdh7, Pcdhga5, Pdss1, Pdzd2, Pdzd4, Pdzrn4, Pigs, Pik3r2, Plagl1, Plekhb1,
Pogk, Pola2, Ppa2, Ppif, Pramel13, Prdm16, Prokr1, Prr11, Prrt4, Prss58, Psmb3, Psmc3ip, Psmd14, Psors1c2, Pten, Ptprz1, Rac1, Rassf10, Rbm12, Rbm8a, Rcn3, Rdh5, Rictor, Riok2, Rnf5,
Rpe, Rpl22, Rrh, Rrp7a, Rrs1, Samd14, Sash3, Sdc3, Senp6, Serpinb11, Serpinf2, Setd3, Sh2d5, Siglecl1, Sike1, Sirt6, Slc27a1, Slc37a3, Slc46a3, Slc7a11, Spag7, Spata1, Spon1, Srrt, Sspn,
St6gal1, Stk16, Sys1, Tacc3, Taf1a, Taf4, Taf8, Tbc1d10a, Tdp1, Tdrkh, Tecpr1, Tfeb, Tia1, Tmbim6, Tmem150a, Tmem214, Tmem222, Tmem47, Tmie, Togaram2, Treh, Trim17, Trim6, Trp53i11, Tsku,
Tubgcp2, Txnl4a, U2af2, Uaca, Ubl7, Ubtd1, Unc13b, Usp26, Usp32, Usp47, Utp23, Vasp, Vav3, Whamm, Whr1, Wipi1, Xpo6, Zbtb8a, Zc3h10, Zc3h12d, Zcchc9, Zfp46, Zfp512, Zkscan14, ZNF7

Set: intermediate stratum of r9BM
